# regulation of sensory perception of pain

Organism: Homo sapiens
Source: Gene Ontology annotations
Aspect: biological process
Evidence codes: IBA biological aspect of ancestor; IDA direct assay; IEA electronic annotation; IMP mutant phenotype; ISS sequence or structural similarity

Any process that modulates the frequency, rate or extent of the sensory perception of pain, the series of events required for an organism to receive a painful stimulus, convert it to a molecular signal, and recognize and characterize the signal.

Genes annotated directly (13):
- OPRPN (opiorphin prepropeptide): involved in, IDA PMID:17101991; IBA
- TAC1 (tachykinin precursor 1): involved in, IDA PMID:17101218
- GPR171 (G protein-coupled receptor 171): involved in, ISS; IEA
- ZFHX2 (zinc finger homeobox 2): involved in, IMP PMID:29253101; IEA
- MGLL (monoglyceride lipase): involved in, ISS
- ACP3 (acid phosphatase 3): involved in, IMP (part of detection of temperature stimulus involved in sensory perception of pain) PMID:18940592; IMP (part of detection of temperature stimulus involved in sensory perception of pain) PMID:22389722; IBA; IEA
- TMEM100 (transmembrane protein 100): involved in, ISS; IBA; IEA
- SPX (spexin hormone): involved in, ISS
- TAC4 (tachykinin precursor 4): involved in, IDA PMID:17101218
- SMR3B (submaxillary gland androgen regulated protein 3B): involved in, IBA
- SMR3A (submaxillary gland androgen regulated protein 3A): involved in, IBA
- PIRT (phosphoinositide interacting regulator of transient receptor potential channels): involved in, IBA
- CCL3 (C-C motif chemokine ligand 3): involved in, IDA PMID:15764707

Genes annotated directly: involved in, IEA (5):
- ADORA1 (adenosine A1 receptor)
- FABP5 (fatty acid binding protein 5)
- GRM1 (glutamate metabotropic receptor 1)
- IL10 (interleukin 10)
- IL10RA (interleukin 10 receptor subunit alpha)

Further genes annotated to more specific terms (5):
- ATPSCKMT (ATP synthase c subunit lysine N-methyltransferase)
- CCN3 (cellular communication network factor 3)
- GRM5 (glutamate metabotropic receptor 5)
- MRGPRX1 (MAS related GPR family member X1)
- NMU (neuromedin U)

Identifier: GO:0051930
Parent terms: is a regulation of sensory perception
Regulates: regulates sensory perception of pain
Child terms with annotated genes: negative regulation of sensory perception of pain (3); positive regulation of sensory perception of pain (5)
